Organism: Schizosaccharomyces pombe
Source: PomBase single-locus phenotype annotations

Genes whose perturbation gives this phenotype (1):
- clr4 (histone lysine H3-K9 methyltransferase (Suv39) Clr4): clr4delta (deletion, Other) PMID:28682306

Phenotype: FYPO:0010014
Identifier: FYPO:0010014
